GO term: triglyceride catabolic process
Species: Caenorhabditis elegans
Database: Gene Ontology annotations
Description: The chemical reactions and pathways resulting in the breakdown of a triglyceride, any triester of glycerol.
Identifier: GO:0019433
Synonyms: triacylglycerol catabolic process; triacylglycerol catabolism; triglyceride breakdown; triglyceride catabolism; triglyceride degradation
Parent terms: is a triglyceride metabolic process; is a acylglycerol catabolic process
Aspect: biological process
Evidence codes: IBA biological aspect of ancestor; IEA electronic annotation; IMP mutant phenotype

Genes annotated directly (6):
- lipl-5 (Lipase lipl-5): involved in, IMP PMID:31340142
- atgl-1 (PNPLA domain-containing protein;Patatin-like phospholipase domain-containing protein atgl-1): involved in, IBA; IEA
- D1054.1 (PNPLA domain-containing protein): involved in, IBA
- lipl-4 (Lipase lipl-4): involved in, IMP PMID:21906946
- B0524.2 (PNPLA domain-containing protein): involved in, IBA
- hosl-1 (Hormone-sensitive lipase): involved in, IBA
